# abnormal Schwann cell physiology

Organism: Mus musculus
Source: Mouse Genome Informatics, Mammalian Phenotype annotations of single-gene genotypes

any functional anomaly of the cells which form the insulating myelin sheaths of peripheral axons

Genes whose perturbation gives this phenotype (4):
- Dhtkd1 (dehydrogenase E1 and transketolase domain containing 1): Dhtkd1<tm1Zgwg>/Dhtkd1<tm1Zgwg> PMID:29661920
- Itga7 (integrin alpha 7): Itga7<tm1Umr>/Itga7<tm1Umr> PMID:24227711
- Pmp22 (peripheral myelin protein 22): Pmp22<tm1Ueli>/Pmp22<tm1Ueli> PMID:15755691
- Sox10 (SRY (sex determining region Y)-box 10): Sox10<tm8.1Weg>/Sox10<tm8.1Weg> PMID:29361054

Further genes annotated to more specific terms (3):
Mpz, Egr2, Chst14

Identifier: MP:0011904
Parent terms: is a abnormal glial cell physiology
Child terms with annotated genes: abnormal Schwann cell proliferation (4)
